MLXIPL (MLX interacting protein like)
Homo sapiens, ChEA3, Enrichr query co-occurrence library

Content: the 300 genes that most often appear with the factor in gene lists submitted for enrichment analysis

Co-occurring genes (298):
HOOK2, DLEC1, PTP4A3, EGR1, POLR2D, EPHX2, TINAGL1, BHLHE40, C3, DDR2, FOS, VSIG2, ACSL1, LPL, NCOA3, PDK4, DGAT2, CEBPA, GDF15, APOE, ATF3, PCK1, FADS1, AURKB, FASN,
CXCL10, ACACB, CDKN1A, TXNIP, PCDHB16, GPD1, KLF15, FANCA, ALDH1L1, EPAS1, CXXC1, G0S2, PPARA, ASS1, CDO1, VEGFA, ACSS2, THRSP, ANGPTL4, MGLL, PXDN, ZFP36, CLU, CTDSP2, SOAT2,
COQ8A, MAFB, CACNA1A, PPARG, ZBTB16, LGALS12, NDRG2, CD36, SERPINB8, COL1A1, PRNP, MGST1, GPX3, ITM2C, FMO4, LRIG1, CELSR1, SELENBP1, SLC27A2, REEP6, SELENOP, TGM2, NDRG1, DUSP12, DHRS3,
SGK3, SREBF1, PLIN4, HOOK1, GADD45G, ANK1, TCEA3, IGFBP3, HMGCS2, GHR, CFD, PPP1R1A, ALDH1A1, EPHX1, INSIG1, USP2, CCN2, SLC47A1, LCN2, TNS1, JUN, NR4A1, CEBPB, ID3, HSPB1,
FBP1, ID1, ABCA1, CSTB, IGFBP2, AGXT, CYP27A1, SGK1, CKB, APOC1, CYP21A2, IGFBP5, BCL6, CLDN3, CA3, FN1, AOX1, CCND1, FGFR3, DPP4, FZR1, PLIN5, KLF4, CHCHD10, CCN1,
SLC2A4, CD74, CP, KRT18, LRG1, CIDEC, IFITM3, MT2A, DDIT4, RASD1, SDC4, KLF9, PAPSS2, PPP1R3C, ELOVL6, FBF1, FZD9, ANPEP, MAOB, COLEC11, GC, ATP1B1, HMOX1, NR1D1, BTG2,
ALDH2, CAMK2B, LGALS3BP, ENPP2, HYAL1, GSN, RAP1GAP, DUSP6, LDHD, CHEK2, CMBL, SERPINF1, RHOU, HADH, SLC38A3, GPAM, CAT, SLC40A1, CXCL12, FOSB, PLPPR3, ABAT, SERPINE1, DPYSL2, PYGL,
TTR, PPARGC1A, GAS6, GPT2, MME, MLF2, PKN1, PIPOX, PDPK1, SORD, DDC, LPIN1, PRKCSH, ACAA2, ADH7, ADM, CYP2E1, TM7SF2, MYH7B, JUNB, AQP1, IGFBP4, SORL1, RORC, TSC22D3,
FLNB, ERRFI1, PSMA7, AGPAT2, KHSRP, PPL, ICAM1, TESC, ATP1A2, RNASE4, SLC7A8, FMO1, CHD6, SLC7A2, PLPP3, KRT8, ABCB1, SERPINE2, SERPING1, GLUL, SLC4A4, FKBP5, SLC22A5, RGS2, TGFBR3,
C1D, GJB2, GATM, ID2, NUPR1, MRTFA, RBM47, PFKFB3, COL18A1, ADSS1, SORBS1, TGFBI, THRB, ASNS, TSPAN7, CA4, DEPTOR, SOCS3, IGF1, LGALS3, RETSAT, NFIX, NEURL1, LGALS1, ADIPOQ,
IRS2, CD14, ALPL, MCF2L, IRF8, TRIB3, LGALS13, ABCC3, GMPR, PRXL2A, PLEKHA6, CYP26B1, TST, GRB14, INMT, LIFR, COL6A2, NGEF, KHK, PLTP, CDKN1C, CTSH, TLE2, DPAGT1, IGFBP6,
CTSS, CNTN1, CADPS2, SPARC, OPLAH, GADD45A, COL4A1, PPP1R1B, PNPLA3, CA2, SOCS2, ALDOC, SOX9, CPNE1, SMOC1, MAPT, GPRC5C, ADHFE1, AKAP12, ACTA2, FABP4, PLIN2, PSAT1
